GO0032421 stereocilium bundle
Mus musculus, miEAA, miRWalk GO mature

microRNAs (2):
mmu-miR-19b-3p, mmu-miR-26a-5p
